Set: aldh1b1
Species: Homo sapiens
Database: Harmonizome dataset GeneRIF Biological Term Annotations
Description: aldehyde dehydrogenase 1 family, member B1. This protein belongs to the aldehyde dehydrogenases family of proteins. Aldehyde dehydrogenase is the second enzyme of the major oxidative pathway of alcohol metabolism. This gene does not contain introns in the coding sequence. The variation of this locus may affect the development of alcohol-related problems. [provided by RefSeq, Jul 2008] (NCBI Entrez Gene Database, 219)
Set type: biological term
Association: gene-biological term associations from literature-supported statements describing functions of genes
Measurement: association by literature curation

Genes (2):
ALDH1B1, ALDH2
